Compound: NADH
Species: Homo sapiens
Database: DSigDB
Evidence: PubChem bioassay activity

Targets (1):
- PLCG1 (phospholipase C gamma 1)
